Organism: Homo sapiens
Source: DisGeNET, curated associations
Class: Disease or Syndrome

Associated genes (9):
- MSH6 (mutS homolog 6): score 0.70; CLINGEN, CTD, GENOMICS_ENGLAND; 14 papers
- MSH2 (mutS homolog 2): score 0.70; CLINGEN, CTD, GENOMICS_ENGLAND; 10 papers
- PMS2 (PMS1 homolog 2, mismatch repair system component): score 0.70; CLINGEN, CTD, GENOMICS_ENGLAND; 13 papers
- EPCAM (epithelial cell adhesion molecule): score 0.60; CTD, GENOMICS_ENGLAND; 1 papers
- MLH1 (mutL homolog 1): score 0.60; CTD, GENOMICS_ENGLAND; 6 papers
- APC (APC regulator of Wnt signaling pathway): score 0.40; CTD; 1 papers
- MLH3 (mutL homolog 3): score 0.37; CTD; 1 papers
- TGFBR2 (transforming growth factor beta receptor 2): score 0.32; CTD; 1 papers
- CD44 (CD44 molecule (IN blood group)): score 0.30; CTD; 1 papers

Disease: Lynch Syndrome
UMLS: C4552100
